phagocytic cup
Rattus norvegicus, Gene Ontology annotations

An invagination of the cell membrane formed by an actin dependent process during phagocytosis. Following internalization it is converted into a phagosome.

Identifier: GO:0001891
Parent terms: is a cellular anatomical structure; part of plasma membrane
Aspect: cellular component
Evidence codes: IBA biological aspect of ancestor; IDA direct assay; IEA electronic annotation; ISO sequence orthology; ISS sequence or structural similarity

Genes annotated directly (6):
- Rack1 (receptor for activated C kinase 1): located in, ISS; ISO
- Bin2 (bridging integrator 2): colocalizes with, ISS; IBA | located in, IEA; ISO
- Dnm2 (dynamin 2): located in, IDA PMID:12802072; IEA
- Havcr1 (hepatitis A virus cellular receptor 1): located in, IDA PMID:18414680; IEA; ISO
- Abca7 (ATP binding cassette subfamily A member 7): located in, ISS (existence overlaps phagocytosis); IEA; ISO
- Megf10 (multiple EGF-like domains 10): is active in, IBA | located in, IEA; ISO

Genes annotated directly: located in, IEA (7):
Pip5k1c, Snx5, Cdc42se2, Anxa1, Irgm, Trip10, Clec4e

Genes annotated directly: located in, IEA; ISO (7):
Myo1g, Ticam2, Arhgap25, Rab11fip2, Pear1, Coro1a, Adgrb1

Genes annotated directly: located in, ISS; IEA; ISO (4):
Ager Aif1 Rab31 Sh3bp1

Genes annotated directly: located in, ISO (7):
- Abl2 (ABL proto-oncogene 2, non-receptor tyrosine kinase)
- Arhgap12 (Rho GTPase activating protein 12)
- Lcp1 (lymphocyte cytosolic protein 1)
- Rac1 (Rac family small GTPase 1)
- Syt11 (synaptotagmin 11)
- Tlr4 (toll-like receptor 4)
- Tnf (tumor necrosis factor)
